# pin1

Organism: Homo sapiens
Source: Harmonizome dataset Phosphosite Textmining Biological Term Annotations
Set type: biological term
Association: protein-biological term associations by occurrence of biological term in abstracts of publications describing phosphosite on protein
Measurement: association by text-mining

peptidylprolyl cis/trans isomerase, NIMA-interacting 1. Peptidyl-prolyl cis/trans isomerases (PPIases) catalyze the cis/trans isomerization of peptidyl-prolyl peptide bonds. This gene encodes one of the PPIases, which specifically binds to phosphorylated ser/thr-pro motifs to catalytically regulate the post-phosphorylation conformation of its substrates. The conformational regulation catalyzed by this PPIase has a profound impact on key proteins involved in the regulation of cell growth, genotoxic and other stress responses, the immune response, induction and maintenance of pluripotency, germ cell development, neuronal differentiation, and survival. This enzyme also plays a key role in the pathogenesis of Alzheimer's disease and many cancers. Multiple alternatively spliced transcript variants have been found for this gene.[provided by RefSeq, Jun 2011] (NCBI Entrez Gene Database, 5300)

Genes (54):
- APP (amyloid beta precursor protein)
- BCL2 (BCL2 apoptosis regulator)
- BCL2L11 (BCL2 like 11)
- BORA (BORA aurora kinase A activator)
- BRAF (B-Raf proto-oncogene, serine/threonine kinase)
- BTK (Bruton tyrosine kinase)
- CCND1 (cyclin D1)
- CDC25C (cell division cycle 25C)
- CDK1 (cyclin dependent kinase 1)
- CDK10 (cyclin dependent kinase 10)
- CDKN1B (cyclin dependent kinase inhibitor 1B)
- CTNNB1 (catenin beta 1)
- CTPS1 (CTP synthase 1)
- DAXX (death domain associated protein)
- DPYSL2 (dihydropyrimidinase like 2)
- DPYSL3 (dihydropyrimidinase like 3)
- FBXW7 (F-box and WD repeat domain containing 7)
- GPHN (gephyrin)
- GRK2 (G protein-coupled receptor kinase 2)
- HIPK2 (homeodomain interacting protein kinase 2)
- IRAK1 (interleukin 1 receptor associated kinase 1)
- IRF3 (interferon regulatory factor 3)
- JUN (Jun proto-oncogene, AP-1 transcription factor subunit)
- KIF20B (kinesin family member 20B)
- MAPT (microtubule associated protein tau)
- MCL1 (MCL1 apoptosis regulator, BCL2 family member)
- MEF2C (myocyte enhancer factor 2C)
- MYB (MYB proto-oncogene, transcription factor)
- MYC (MYC proto-oncogene, bHLH transcription factor)
- NCF1 (neutrophil cytosolic factor 1)
- NR4A1 (nuclear receptor subfamily 4 group A member 1)
- NR5A1 (nuclear receptor subfamily 5 group A member 1)
- PIN1 (peptidylprolyl cis/trans isomerase, NIMA-interacting 1)
- PKM (pyruvate kinase M1/2)
- PKMYT1 (protein kinase, membrane associated tyrosine/threonine 1)
- PML (PML nuclear body scaffold)
- POU5F1 (POU class 5 homeobox 1)
- PPP1R2 (protein phosphatase 1 regulatory inhibitor subunit 2)
- PTK2 (protein tyrosine kinase 2)
- PTPN12 (protein tyrosine phosphatase non-receptor type 12)
- RAF1 (Raf-1 proto-oncogene, serine/threonine kinase)
- RARA (retinoic acid receptor alpha)
- RBBP8 (RB binding protein 8, endonuclease)
- RELA (RELA proto-oncogene, NF-kB subunit)
- RUNX3 (RUNX family transcription factor 3)
- SHC1 (SHC adaptor protein 1)
- SIAH2 (siah E3 ubiquitin protein ligase 2)
- SMAD3 (SMAD family member 3)
- SNCAIP (synuclein alpha interacting protein)
- STAT3 (signal transducer and activator of transcription 3)
- SULT4A1 (sulfotransferase family 4A member 1)
- TFCP2 (transcription factor CP2)
- TOP2A (DNA topoisomerase II alpha)
- TP53 (tumor protein p53)
